hsa-miR-616-3p
Homo sapiens, DIANA-TarBase v9

Targets supported by HITS-CLIP (16):
ATRN CDH6 CDV3 DAZAP1 DUS4L DUS4L-BCAP29 MED23 MNT PHTF2 PLXNA2 RCBTB1 TMED9 TMEM248 TNC TNPO1 TRMT112

Targets supported by Luciferase Reporter Assay (1):
- PON1 (paraoxonase 1)

Targets supported by PAR-CLIP (62):
ABI1 ADGRG6 AMDHD1 ARF1 ARMC1 ATP2A2 CACNG2 CDC50A COA7 DCTPP1 EEF1G EIF3I EIF4EBP1 ETNK1 FBXO24 FRS2 GORASP2 H1-0 HIST1H3B HNRNPUL1 ITGA9 LMAN2L LMBRD1 LSM14B MAF
MED1 MKI67 MRPL44 MT-ND1 MYO1D PDE4A PDS5A PER1 PEX5 PLPP1 PPP2R2C PSMD11 QPCT RAB11FIP2 RAB5B RAPGEF2 RNF11 RNF146 RPL3 RPL37 RPS16 SALL1 SF3A3 SHLD3 SPOCD1
SRPRB SUPT6H SYTL5 TAF15 TDG TENT4B TIMP3 TRA2B TTC33 TTC8 UBTF ZNF184

Targets supported by Western Blot (1):
MGMT
